GO Cellular Component Annotations 2025
Organism: Homo sapiens
Source: Harmonizome
curated annotations of genes with cellular components

ITGAM, ITGB2 (integrin alphaM-beta2 complex; An integrin complex that comprises one alphaM subunit and one beta2 subunit. (Gene Ontology, GO_0034688))
DHTKD1, DLST, LDHD (oxoadipate dehydrogenase complex)
ATF4, CREB1, CREM, GDNF (ATF4-CREB1 transcription factor complex)
ITGA8, ITGB1 (integrin alpha8-beta1 complex; An integrin complex that comprises one alpha8 subunit and one beta1 subunit. (Gene Ontology, GO_0034678))
ADAM8 (alpha9-beta1 integrin-ADAM8 complex; A protein complex that consists of an alpha9-beta1 integrin complex bound to the transmembrane metallopeptidase ADAM8. (Gene Ontology, GO_0071133))
FCER1G, LILRA4, MS4A2 (Fc-epsilon receptor I complex; A protein complex composed of an Fc-epsilon RI alpha chain and an Fc-epsilon RI gamma chain dimer with or without an Fc-episilon RI beta chain and additional signaling components. The complex functions primarily as an activating receptor for IgE. (Gene Ontology, GO_0032998))
CD247, FCER1G, FCGR3B (Fc-gamma receptor III complex)
CCNH, CDK7, MNAT1 (transcription factor TFIIK complex)
ERCC1, ERCC4, XPA (nucleotide-excision repair factor 1 complex; One of several protein complexes involved in nucleotide-excision repair; possesses DNA damage recognition and endodeoxynuclease activities. In S. cerevisiae, it is composed of Rad1p, Rad10p, and Rad14p; in human the subunits are ERCC4/XPF, ERCC1 and XPA, respectively. (Gene Ontology, GO_0000110))
ITGA5, ITGB3, VTN (alphav-beta3 integrin-vitronectin complex; A protein complex that consists of an alphav-beta3 integrin complex bound to vitronectin. (Gene Ontology, GO_0071062))
ITGA1, ITGB1 (integrin alpha1-beta1 complex; An integrin complex that comprises one alpha1 subunit and one beta1 subunit. (Gene Ontology, GO_0034665))
ITGA6, ITGB1 (integrin alpha6-beta1 complex; An integrin complex that comprises one alpha6 subunit and one beta1 subunit. (Gene Ontology, GO_0034675))
ERCC3 (nucleotide-excision repair factor 3 complex; One of several protein complexes involved in nucleotide-excision repair; possesses endodeoxynuclease and DNA helicase activities. In S. cerevisiae, it is composed of Rad2p and the core TFIIH-Ssl2p complex (core TFIIH is composed of Rad3p, Tfb1p, Tfb2p, Ssl1p, Tfb4p and Tfb5p. Note that Ssl2p is also called Rad25p). (Gene Ontology, GO_0000112))
SERPINA5 (protein C inhibitor-TMPRSS7 complex; A heterodimeric protein complex that contains protein C inhibitor (SERPINA5) and transmembrane protease serine 7 (TMPRSS7); formation of the complex inhibits the serine protease activity of transmembrane protease serine 7. (Gene Ontology, GO_0036024))
XPC (nucleotide-excision repair factor 2 complex; One of several protein complexes involved in nucleotide-excision repair; possesses damaged DNA binding activity. In S. cerevisiae, it is composed of Rad4p and Rad23p. (Gene Ontology, GO_0000111))
ITGA2, ITGB1 (integrin alpha2-beta1 complex; An integrin complex that comprises one alpha2 subunit and one beta1 subunit. (Gene Ontology, GO_0034666))
EMILIN1, ITGA4, ITGB1 (integrin alpha4-beta1 complex; An integrin complex that comprises one alpha4 subunit and one beta1 subunit. (Gene Ontology, GO_0034668))
HTR3A, HTR3B, HTR3C, HTR3D, HTR3E (serotonin-activated cation-selective channel complex)
GTF2A1, GTF2A2, STON1-GTF2A1L, TBP (transcription factor TFIIA complex; A component of the transcription machinery of RNA Polymerase II. In humans, TFIIA is a heterotrimer composed of an alpha (P35), beta (P19) and gamma subunits (P12). (Gene Ontology, GO_0005672))
METAP1, METAP2 (dendritic branch; A dendrite arising from another dendrite. (Gene Ontology, GO_0044307))
ITGA5, ITGB1 (integrin alpha5-beta1 complex; An integrin complex that comprises one alpha5 subunit and one beta1 subunit. (Gene Ontology, GO_0034674))
RGPD1, RIC1 (Ric1-Rgp1 guanyl-nucleotide exchange factor complex; A protein complex that acts as a nucleotide exchange factor for the GTPase Ypt6p, and is required for fusion of endosome-derived vesicles with the Golgi. (Gene Ontology, GO_0034066))
HMGB1, ITGAV, ITGB3 (alphav-beta3 integrin-HMGB1 complex)
ITGA11, ITGB1 (integrin alpha11-beta1 complex; An integrin complex that comprises one alpha11 subunit and one beta1 subunit. (Gene Ontology, GO_0034681))
MCM3, POLA1, POLA2, PRIM1, PRIM2 (alpha DNA polymerase:primase complex; A complex of four polypeptides, comprising large and small DNA polymerase alpha subunits and two primase subunits, which catalyzes the synthesis of an RNA primer on the lagging strand of replicating DNA; the smaller of the two primase subunits alone can catalyze oligoribonucleotide synthesis. (Gene Ontology, GO_0005658))
ATF4, GDNF (ATF1-ATF4 transcription factor complex)
EIF1, EIF1AX, EIF2S1 (eukaryotic 48S preinitiation complex; A protein complex composed of the small ribosomal subunit, eIF3, eIF1A, methionyl-initiatior methionine and a capped mRNA. The complex is initially positioned at the 5'-end of the capped mRNA. (Gene Ontology, GO_0033290))
ING3, NFYA, NFYB, NFYC (CCAAT-binding factor complex; A heteromeric transcription factor complex that binds to the CCAAT-box upstream of promoters; in Saccharomyces it activates the transcription of genes in response to growth in a nonfermentable carbon source; consists of four known subunits: HAP2, HAP3, HAP4 and HAP5. (Gene Ontology, GO_0016602))
CTPS1, CTPS2, TNK2 (cytoophidium; A subcellular filamentary structure where CTP synthase is compartmentalized in a range of organisms including bacteria, yeast, fruit fly, rat and human. (Gene Ontology, GO_0097268))
FOS, FOSL2, JUN, JUND, NFATC2, RNASEH2A (transcription factor AP-1 complex)
